GO term: cystathionine beta-synthase activity
Species: Bos taurus
Database: Gene Ontology annotations
Description: Catalysis of the reaction: L-serine + L-homocysteine = cystathionine + H2O.
Identifier: GO:0004122
Parent terms: is a hydro-lyase activity
Aspect: molecular function
Evidence codes: IEA electronic annotation

Genes annotated directly (1):
- CBS (cystathionine beta-synthase): enables, IEA
